# hsa-miR-770-5p

Organism: Homo sapiens
Source: Harmonizome dataset TargetScan Predicted Nonconserved microRNA Targets
Set type: microRNA
Association: target gene-microRNA associations predicted using nonconserved miRNA seed sequences
Measurement: association by computational motif search

Genes (270):
CKS1B, SP4, ECI2, ZNF154, RYR1, NUDCD1, CCDC60, SAMD3, NTRK2, AMIGO2, MAOA, LUZP6, ZNF621, MAGT1, MNX1, NCAM2, ADGRV1, LPIN1, RCHY1, KCNJ1, DCUN1D3, PCDHB3, TDP1, HKDC1, DIAPH3,
MRPL15, SCG2, TARS1, MOG, XPNPEP3, EIF4G3, STK17A, STAG3L2, STAG3L3, ZNF829, ELL2, KCNMB2, EPHB1, TMEM132C, TNN, GLYATL3, CRNN, ZNF107, TTL, PAFAH1B2, MATN2, MINDY4, ZNF514, GOLGA6L6, COMMD6,
TIMCC, GOLGA6L1, HERC4, MTPN, CNEP1R1, SAMD7, RAD23B, AGTR2, RBM46, TNFRSF10B, LYPD5, PTPN2, AP3S2, ABI1, PAN2, NKAIN4, IRF2, XAF1, GTF3C1, MLEC, LBR, SIRT7, SRSF10, PIGO, ARPIN-AP3S2,
DHTKD1, ZNF737, HPGD, COLQ, GBP6, DTX1, RAC2, CARM1, NEU3, POP7, ZG16B, TOR1AIP2, STRN3, POMT2, FHAD1, TMEM185A, UBE2J1, RSAD1, ENDOV, ANKRD33B, KLHL28, KAT2B, TRPS1, CCDC85A, CLEC4A,
IDH3G, OAF, TXNDC12, ZNF765, ZNF764, TIFA, CXorf38, PHKA1, SLC30A6, DCUN1D1, CSGALNACT1, TYW3, BCAN, FREM2, ANXA6, ZNF606, OGT, IST1, PDCD2, PRIMA1, TBC1D13, TCL1B, FMO1, SUCNR1, YAE1,
ALG9, EXPH5, PARVA, PYGM, CAV2, MAGEA5P, ZNF33B, ZNF33A, SH2D5, AADACL3, MRC1, TFAP2C, SBSN, TAF7, CDKL4, IGF2BP2, SPIN4, KRTAP3-2, LUZP4, UBR3, MAN2B2, LOC100533997, DCAF12L1, TLR7, MESP1,
FAM20B, IARS2, S1PR3, BAZ1A, GOLGA6L9, ZNF215, ELOVL4, RRAGB, ZNF233, RAB27B, KPNA1, TPM3, DTNA, CCDC102B, RNF2, RAP1GDS1, SLC25A24, GCLC, PKD2, ARHGEF38, THAP4, PPFIA2, RAB11FIP4, SEC23B, XRN2,
ARPP19, ADAM22, LIMK2, MR1, LATS2, GCSAML, ZNF169, PBK, TMCC2, STAU2, BNIP2, HEMK2, ZC3H7A, PPP1CC, PTPRB, DEUP1, XK, AFG2A, BMP6, BCCIP, FBXW7, PITRM1, RCOR2, ARHGAP31, HDGFL3,
UBQLN1, ZNF875, C12orf42, RAI1, POGZ, ZFYVE28, LIN28A, POGLUT3, KDR, RASSF3, C8orf44-SGK3, PABIR3, UNC13B, SACS, CARNS1, TGDS, DOCK8-AS1, SBNO1, ASTN1, COL5A2, SGK3, PTX3, CAPN1, UQCC6, LPGAT1,
ANKFY1, RAB23, DLG1, HSDL2, RCN2, BRI3, SEPHS2, CIB4, SLC17A6, FBXL19, BCL11B, STMN1, NEK11, VTA1, DNER, IL31RA, TOP1MT, VCAM1, LOC100287036, NCOR1, NPAT, CDKAL1, TRDMT1, TSPYL5, FGD2,
HOXA11, ZBED2, TRAF6, ZNRF2, EMX2, MYO5B, GPD1L, FGF14, NFATC2IP, TFCP2, TOM1, TP53INP1, CHDH, ERC2, GEMIN8, SLC35D1, EPHA7, TMEM212, ABHD12B, AMOT

Link: http://www.targetscan.org/cgi-bin/targetscan/vert_70/targetscan.cgi?mirg=hsa-miR-770-5p
